PMC5352226-elife-20488-fig4-data5.xls-tfnames-ADNP ADNP
Homo sapiens, Enrichr library Rummagene transcription factors

Study: PMC5352226
Set type: gene sets mined from supplementary tables of open-access papers
Resource: https://rummagene.com/

Genes (1216):
AFF1, AFF2, AFF3, AFF4, AHR, AHRR, AIRE, ALX1, ALX3, ALX4, AP5Z1, AR, ARID1A, ARID1B, ARID2, ARID3A, ARID3B, ARID3C, ARID4A, ARID4B, ARID5A, ARID5B, ARNT, ARNT2, ARX,
ASCL1, ASCL2, ASCL3, ASCL4, ATF1, ATF2, ATF3, ATF4, ATF5, ATF6, ATF6B, ATF7, ATOH1, ATOH7, ATOH8, BACH1, BACH2, BARHL1, BARHL2, BARX1, BARX2, BATF, BATF2, BATF3, BAZ2A,
BAZ2B, BBX, BCL11A, BCL11B, BCL6, BCL6B, BHLHA15, BHLHA9, BHLHE22, BHLHE23, BHLHE40, BHLHE41, BMAL1, BMAL2, BNC2, BORCS8-MEF2B, BSX, CAMTA1, CAMTA2, CARHSP1, CBFB, CCDC169-SOHLH2, CDC5L, CDIP1, CDX1,
CDX2, CDX4, CEBPA, CEBPB, CEBPD, CEBPE, CEBPG, CERS2, CERS3, CERS4, CERS5, CERS6, CIC, CLOCK, CREB1, CREB3, CREB3L1, CREB3L2, CREB3L3, CREB3L4, CREB5, CREBL2, CREM, CRX, CSDC2,
CSDE1, CTCF, CTCFL, CUX1, CUX2, DBP, DBX1, DBX2, DDIT3, DEAF1, DLX1, DLX2, DLX3, DLX4, DLX5, DLX6, DMBX1, DMRT1, DMRT2, DMRT3, DMRTA1, DMRTA2, DMRTB1, DMRTC2, DMTF1,
DNAJC1, DNAJC2, DRGX, E2F1, E2F2, E2F3, E2F4, E2F5, E2F6, E2F7, E2F8, E4F1, EAF2, EBF1, EBF2, EBF3, EBF4, EGR1, EGR2, EGR3, EGR4, EHF, ELF1, ELF2, ELF3,
ELF4, ELF5, ELK1, ELK3, ELK4, EMX1, EMX2, EN1, EN2, EOMES, ERF, ERG, ESR1, ESR2, ESRRA, ESRRB, ESRRG, ESX1, ETS1, ETS2, ETV1, ETV2, ETV3, ETV4, ETV5,
ETV6, EVX1, EVX2, FERD3L, FEV, FEZF1, FEZF2, FIGLA, FIZ1, FLI1, FOS, FOSB, FOSL1, FOSL2, FOXA1, FOXA2, FOXA3, FOXB1, FOXB2, FOXC1, FOXC2, FOXD2, FOXD3, FOXD4, FOXD4L1,
FOXD4L3, FOXD4L4, FOXD4L5, FOXD4L6, FOXE1, FOXE3, FOXF1, FOXF2, FOXG1, FOXH1, FOXI1, FOXI2, FOXJ1, FOXJ2, FOXJ3, FOXK1, FOXK2, FOXL1, FOXL2, FOXM1, FOXN1, FOXN2, FOXN3, FOXN4, FOXO1,
FOXO3, FOXO4, FOXP1, FOXP2, FOXP3, FOXP4, FOXQ1, FOXR1, FOXR2, FOXS1, GABPA, GATA1, GATA2, GATA3, GATA4, GATA5, GATA6, GATAD1, GATAD2B, GBX1, GBX2, GCM1, GCM2, GFI1, GFI1B,
GLI1, GLI2, GLI3, GLIS1, GLIS2, GLIS3, GMEB1, GMEB2, GRHL1, GRHL2, GRHL3, GSC, GSC2, GSX1, GSX2, GTF2I, GTF2IRD1, GTF2IRD2, GTF2IRD2B, GTF3A, GZF1, HAND1, HAND2, HBP1, HDX,
HELT, HES1, HES2, HES3, HES5, HES6, HES7, HESX1, HEY1, HEY2, HEYL, HHEX, HIC1, HIC2, HIF1A, HINFP, HIVEP1, HIVEP2, HIVEP3, HLF, HLX, HMBOX1, HMG20A, HMG20B, HMGA1,
HMGA2, HMGB1, HMGB2, HMGB3, HMGXB3, HMGXB4, HMX1, HMX2, HMX3, HNF1A, HNF1B, HNF4A, HNF4G, HOMEZ, HOPX, HOXA1, HOXA10, HOXA11, HOXA13, HOXA2, HOXA3, HOXA4, HOXA5, HOXA6, HOXA7,
HOXA9, HOXB1, HOXB13, HOXB2, HOXB3, HOXB4, HOXB5, HOXB6, HOXB7, HOXB8, HOXB9, HOXC10, HOXC11, HOXC12, HOXC13, HOXC4, HOXC5, HOXC6, HOXC8, HOXC9, HOXD1, HOXD10, HOXD11, HOXD12, HOXD13,
HOXD3, HOXD4, HOXD8, HOXD9, HSF1, HSF4, HSFY1, HSFY2, ID1, ID2, ID3, ID4, IKZF1, IKZF2, IKZF3, IKZF4, IKZF5, INSM1, INSM2, IRF1, IRF2, IRF3, IRF4, IRF5, IRF6,
IRF7, IRF8, IRF9, IRX1, IRX2, IRX3, IRX4, IRX5, IRX6, ISL1, ISL2, ISX, JARID2, JDP2, JUN, JUNB, JUND, KAT7, KDM5A, KDM5B, KDM5C, KDM5D, KLF1, KLF10, KLF11,
KLF12, KLF13, KLF14, KLF15, KLF16, KLF17, KLF2, KLF3, KLF4, KLF5, KLF6, KLF7, KLF8, KLF9, L3MBTL1, L3MBTL4, LBX1, LBX2, LCOR, LCORL, LEF1, LHX1, LHX2, LHX3, LHX4,
LHX5, LHX6, LHX8, LHX9, LIN28A, LIN28B, LITAF, LMX1A, LMX1B, LYL1, MAF, MAFA, MAFB, MAFF, MAFG, MAFK, MAX, MAZ, MBD1, MBD2, MBD3, MBD4, MECOM, MECP2, MEF2A,
MEF2B, MEF2D, MEIS1, MEIS2, MEIS3, MEIS3P1, MEIS3P2, MEOX1, MEOX2, MESP1, MESP2, MGA, MIER3, MITF, MIXL1, MLX, MLXIP, MLXIPL, MNT, MNX1, MSC, MSGN1, MSX1, MSX2, MTA1,
MTA2, MTA3, MTF1, MXD1, MXD3, MXD4, MXI1, MYB, MYBL1, MYBL2, MYCL, MYCLP1, MYCN, MYF5, MYF6, MYNN, MYOD1, MYOG, MYRF, MYSM1, MYT1, MYT1L, MZF1, NANOG, NANOGP1,
NANOGP8, NCOR1, NCOR2, NEUROD1, NEUROD2, NEUROD4, NEUROD6, NEUROG1, NEUROG2, NEUROG3, NFAT5, NFATC1, NFATC2, NFATC3, NFATC4, NFE2, NFE2L1, NFE2L2, NFE2L3, NFIA, NFIB, NFIC, NFIL3, NFIX, NFKB1,
NFKB2, NFX1, NFXL1, NFYA, NFYB, NFYC, NHLH1, NHLH2, NKX2-1, NKX2-2, NKX2-3, NKX2-4, NKX2-5, NKX2-6, NKX2-8, NKX3-1, NKX3-2, NKX6-1, NKX6-2, NKX6-3, NOBOX, NOTO, NPAS1, NPAS2, NPAS3,
NPAS4, NR0B1, NR0B2, NR1D1, NR1D2, NR1H2, NR1H3, NR1H4, NR1I2, NR1I3, NR2C1, NR2C2, NR2E1, NR2E3, NR2F1, NR2F2, NR2F6, NR3C1, NR3C2, NR4A1, NR4A2, NR4A3, NR5A1, NR5A2, NR6A1,
NRF1, NRL, NSD2, OLIG1, OLIG2, OLIG3, ONECUT1, ONECUT2, ONECUT3, OSR1, OSR2, OTP, OTX1, OTX2, OVOL1, OVOL2, PATZ1, PAX1, PAX2, PAX3, PAX4, PAX5, PAX6, PAX7, PAX8,
PAX9, PBRM1, PBX1, PBX2, PBX3, PBX4, PDX1, PEG3, PGR, PHOX2A, PHOX2B, PIAS1, PIAS2, PIAS3, PIAS4, PINX1, PITX1, PITX2, PITX3, PKNOX1, PKNOX2, PLAG1, PLAGL1, PLAGL2, PMS1,
POU1F1, POU2F1, POU2F2, POU2F3, POU3F1, POU3F2, POU3F3, POU3F4, POU4F1, POU4F2, POU4F3, POU5F1, POU5F1B, POU6F1, POU6F2, PPARA, PPARD, PPARG, PRDM1, PRDM10, PRDM12, PRDM13, PRDM14, PRDM15, PRDM16,
PRDM2, PRDM4, PRDM5, PRDM6, PRDM7, PRDM8, PRDM9, PREB, PROP1, PROX1, PROX2, PRRX1, PRRX2, PTF1A, RARA, RARB, RARG, RAX, RBAK, RCOR1, RCOR2, RCOR3, REL, RELA, RELB,
REPIN1, RERE, REST, RFX1, RFX2, RFX3, RFX4, RFX5, RFX6, RFX7, RFX8, RHCE, RHD, RHOXF1, RORA, RORB, RORC, RREB1, RUNX1, RUNX3, RXRA, RXRB, SALL1, SALL2, SALL3,
SALL4, SATB1, SATB2, SCRT1, SCRT2, SCX, SEBOX, SETDB1, SETDB2, SHOX2, SIM1, SIX1, SIX2, SIX3, SIX4, SIX5, SIX6, SMAD1, SMAD2, SMAD3, SMAD4, SMAD5, SMAD6, SMAD7, SMAD9,
SMARCC1, SMARCC2, SMARCE1, SNAI1, SNAI2, SNAI3, SNAPC4, SOHLH1, SOHLH2, SOX1, SOX10, SOX11, SOX12, SOX13, SOX14, SOX15, SOX17, SOX18, SOX2, SOX21, SOX3, SOX30, SOX4, SOX5, SOX6,
SOX7, SOX8, SOX9, SP1, SP100, SP110, SP140, SP140L, SP2, SP3, SP4, SP5, SP6, SP7, SP8, SP9, SPACDR, SPDEF, SPI1, SPIB, SPIC, SPZ1, SREBF1, SREBF2, SRF,
SRY, SSRP1, ST18, STAT1, STAT2, STAT3, STAT4, STAT5A, STAT5B, STAT6, SUB1, TADA2A, TADA2B, TAL1, TAL2, TBR1, TBX1, TBX10, TBX15, TBX18, TBX19, TBX2, TBX20, TBX21, TBX22,
TBX3, TBX4, TBX5, TBX6, TBXT, TCF12, TCF15, TCF21, TCF23, TCF3, TCF4, TCF7, TCF7L1, TCF7L2, TCFL5, TEAD1, TEAD2, TEAD3, TEAD4, TEF, TERB1, TERF1, TERF2, TFAM, TFAP2A,
TFAP2B, TFAP2C, TFAP2D, TFAP2E, TFAP4, TFCP2, TFCP2L1, TFDP1, TFDP2, TFDP3, TFE3, TFEB, TFEC, TGIF1, TGIF2, TGIF2LX, TGIF2LY, THAP1, THAP11, THAP12, THAP2, THAP3, THAP4, THAP7, THRA,
THRB, TLX1, TLX2, TLX3, TOX, TOX2, TOX3, TOX4, TP53, TP63, TP73, TRERF1, TRPS1, TSC22D1, TSC22D2, TSC22D3, TSHZ1, TSHZ3, TTF1, TUB, TULP1, TULP2, TULP3, TULP4, TWIST1,
TWIST2, UBP1, UBTF, UBTFL1, UBTFL6, UNCX, USF1, USF2, USF3, VAX1, VAX2, VDR, VEZF1, VSX1, VSX2, VTN, WIZ, WT1, XBP1, YBX1, YBX2, YBX3, YY1, YY2, ZBED3,
ZBED4, ZBTB1, ZBTB10, ZBTB11, ZBTB12, ZBTB14, ZBTB16, ZBTB17, ZBTB18, ZBTB2, ZBTB20, ZBTB21, ZBTB24, ZBTB25, ZBTB26, ZBTB3, ZBTB32, ZBTB33, ZBTB34, ZBTB35, ZBTB37, ZBTB38, ZBTB4, ZBTB40, ZBTB41,
ZBTB42, ZBTB43, ZBTB44, ZBTB45, ZBTB46, ZBTB47, ZBTB48, ZBTB49, ZBTB6, ZBTB7A, ZBTB7B, ZBTB7C, ZBTB8A, ZEB1, ZEB2, ZFAT, ZFHX3, ZFHX4, ZFP1, ZFP14, ZFP2, ZFP28, ZFP3, ZFP30, ZFP37,
ZFP41, ZFP42, ZFP57, ZFP62, ZFP64, ZFP69, ZFP82, ZFP90, ZFP91, ZFPM1, ZFPM2, ZFTA, ZFX, ZGLP1, ZHX1, ZHX2, ZHX3, ZIC1, ZIC2, ZIC3, ZIC4, ZIC5, ZIK1, ZKSCAN1, ZKSCAN2,
ZKSCAN3, ZKSCAN4, ZKSCAN5, ZKSCAN7, ZKSCAN8, ZMIZ1, ZMIZ2, ZNF107, ZNF112, ZNF117, ZNF12, ZNF121, ZNF124, ZNF136, ZNF142, ZNF143, ZNF146, ZNF148, ZNF160, ZNF169, ZNF174, ZNF18, ZNF180, ZNF182, ZNF184,
ZNF189, ZNF2, ZNF202, ZNF205, ZNF208, ZNF212, ZNF213, ZNF217, ZNF219, ZNF22, ZNF221, ZNF23, ZNF235, ZNF236, ZNF239, ZNF24, ZNF248, ZNF25, ZNF250, ZNF251, ZNF263, ZNF266, ZNF267, ZNF268, ZNF274,
ZNF275, ZNF276, ZNF280D, ZNF281, ZNF282, ZNF284, ZNF286A, ZNF286B, ZNF287, ZNF292, ZNF296, ZNF3, ZNF317, ZNF319, ZNF32, ZNF322, ZNF324, ZNF324B, ZNF329, ZNF333, ZNF334, ZNF335, ZNF341, ZNF347, ZNF35,
ZNF354A, ZNF354B, ZNF354C, ZNF358, ZNF362, ZNF366, ZNF367, ZNF382, ZNF383, ZNF384, ZNF394, ZNF397, ZNF398, ZNF407, ZNF408, ZNF410, ZNF418, ZNF419, ZNF420, ZNF423, ZNF426, ZNF429, ZNF431, ZNF436, ZNF444,
ZNF445, ZNF446, ZNF449, ZNF45, ZNF451, ZNF454, ZNF467, ZNF469, ZNF471, ZNF473, ZNF48, ZNF483, ZNF484, ZNF486, ZNF490, ZNF493, ZNF496, ZNF506, ZNF507, ZNF512, ZNF512B, ZNF513, ZNF516, ZNF521, ZNF524,
ZNF526, ZNF532, ZNF536, ZNF541, ZNF551, ZNF557, ZNF558, ZNF561, ZNF562, ZNF566, ZNF569, ZNF574, ZNF575, ZNF579, ZNF580, ZNF582, ZNF583, ZNF585A, ZNF585B, ZNF595, ZNF597, ZNF600, ZNF606, ZNF607, ZNF623,
ZNF628, ZNF629, ZNF639, ZNF641, ZNF644, ZNF646, ZNF648, ZNF652, ZNF653, ZNF655, ZNF664, ZNF665, ZNF667, ZNF668, ZNF670, ZNF672, ZNF679, ZNF683, ZNF687, ZNF688, ZNF689, ZNF691, ZNF692, ZNF696, ZNF697,
ZNF7, ZNF707, ZNF708, ZNF709, ZNF710, ZNF711, ZNF716, ZNF718, ZNF722, ZNF726, ZNF728, ZNF729, ZNF732, ZNF735, ZNF740, ZNF746, ZNF76, ZNF764, ZNF768, ZNF770, ZNF771, ZNF773, ZNF775, ZNF777, ZNF780A,
ZNF780B, ZNF784, ZNF786, ZNF787, ZNF790, ZNF791, ZNF8, ZNF800, ZNF821, ZNF827, ZNF831, ZNF836, ZNF841, ZNF846, ZNF852, ZNF865, ZNF878, ZNF879, ZNF880, ZNF90, ZNF91, ZNF99, ZSCAN10, ZSCAN12, ZSCAN18,
ZSCAN2, ZSCAN20, ZSCAN21, ZSCAN22, ZSCAN25, ZSCAN29, ZSCAN30, ZSCAN4, ZSCAN5A, ZSCAN5B, ZSCAN5C, ZSCAN5DP, ZXDA, ZXDB, ZXDC, ZZZ3
